cell periphery (GO:0071944)
Rattus norvegicus, miEAA, GO Annotations indirect mature

microRNAs (9):
rno-miR-1-3p, rno-miR-133a-5p, rno-miR-141-3p, rno-miR-200a-3p, rno-miR-25-3p, rno-miR-34a-3p, rno-miR-34a-5p, rno-miR-92a-3p, rno-miR-92b-3p
